Organism: Mus musculus
Source: Enrichr library MGI Mammalian Phenotype 2017
Set type: genes associated with a phenotype

Genes (13):
G0s2 Scube3 Herc2 Sh3pxd2b Lypd3 Wars2 Dmd Htr2c Lpin1 Cnot3 Ppargc1a Nr2c2 Lpar1

Set: MP:0014143 decreased body fat mass
